Organism: Gallus gallus
Source: Gene Ontology annotations
Aspect: biological process
Evidence codes: IEA electronic annotation; ISS sequence or structural similarity

Genes annotated directly (1):
- OPA1 (OPA1, mitochondrial dynamin like GTPase): involved in, IEA; ISS

Genes annotated directly: involved in, IEA (7):
- PRKCQ (protein kinase C theta)
- IL12B (interleukin 12B)
- CARD9 (caspase recruitment domain family member 9)
- RFTN1 (raftlin, lipid raft linker 1)
- ARID5A (AT rich interactive domain 5A (MRF1-like))
- IL15 (interleukin 15)
- ZBTB7B (zinc finger and BTB domain containing 7B)

GO term: positive regulation of interleukin-17 production
Any process that activates or increases the frequency, rate, or extent of production of any member of the interleukin-17 family of cytokines.
Identifier: GO:0032740
Synonyms: positive regulation of CTLA-8 production; positive regulation of Cytotoxic T-lymphocyte-associated antigen 8 production; positive regulation of IL-17 production; up regulation of interleukin-17 production; up-regulation of interleukin-17 production; upregulation of interleukin-17 production
Parent terms: is a positive regulation of cytokine production; is a regulation of interleukin-17 production
Regulates: positively regulates interleukin-17 production
